# Norovirus GII/Hu/TW/2012/GII.Pe_GII.4_Sydney2012/Taipei/109 VP1 (gene: VP1)

Organism: Homo sapiens
Source: Enrichr library Virus-Host PPI P-HIPSTer 2020
Set type: human proteins that interact, or are predicted to interact, with a virus or viral protein
Resource: http://phipster.org/

Genes (54):
UBD, YWHAZ, SQSTM1, BRCA1, LGALS1, STAT3, TERF2, EZR, HLA-A, ERBB3, YWHAG, ARHGEF4, TRIM21, VCAM1, AP2A1, NPM1, YWHAE, CSNK2A1, SUMO1, MSN, YWHAB, PSMB6, ATM, FLNA, STAT1,
RELA, APP, THBS1, IGSF8, UBC, EGFR, SUMO2, BAG3, CTNNB1, GRK2, SFN, CD8A, B2M, YWHAH, KIR3DS1, TERF1, LILRB1, PIK3R1, ERBB2, CDK2, LILRB2, ITGA4, NFKB1, FN1, YWHAQ,
SRC, GRB2, TARS1, EP300
